microRNA set: DNA damage response signal transduction by p53 class mediator resulting in transcription of p21 class mediator
Species: Homo sapiens
Database: miEAA, miRPathDB GO Biological process mature

microRNAs (12):
- hsa-miR-125a-5p
- hsa-miR-125b-5p
- hsa-miR-146a-5p
- hsa-miR-212-3p
- hsa-miR-27a-3p
- hsa-miR-328-5p
- hsa-miR-637
- hsa-miR-663a
- hsa-miR-6795-5p
- hsa-miR-6885-5p
- hsa-miR-6887-5p
- hsa-miR-7109-5p
